Organism: Homo sapiens
Source: Harmonizome dataset Pathway Commons Protein-Protein Interactions
Set type: interacting protein
Association: protein-protein associations from low-throughput or high-throughput protein-protein interaction data
Measurement: association by data aggregation

Genes (69):
CD5L, C4BPB, APOA4, PROC, SPTLC2, C1R, RPSA, C6, C1S, AMBP, TRIM33, APOA2, C4BPA, FURIN, ITIH4, HRG, TBK1, F8, SERPIND1, EPYC, GGCX, ALB, ITIH2, CLU, PON1,
KNG1, CFB, SHBG, C4A, SERPINA1, A1BG, SAA2, APOC2, CP, C9, TTR, SAA4, APOC1, APOA1, FGG, GC, NPM1, PLG, A2M, FGA, OPTN, C3, ASPM, F2, AHSG,
KIRREL1, IGHG2, F5, FBXO6, VTN, LBP, COL6A6, APOC3, F9, ITIH1, TYRO3, F10, LUM, KIAA0753, FN1, APOM, APOE, CFH, FGB

Gene set: PROS1
protein S (alpha). This gene encodes a vitamin K-dependent plasma protein that functions as a cofactor for the anticoagulant protease, activated protein C (APC) to inhibit blood coagulation. It is found in plasma in both a free, functionally active form and also in an inactive form complexed with C4b-binding protein. Mutations in this gene result in autosomal dominant hereditary thrombophilia. An inactive pseudogene of this locus is located at an adjacent region on chromosome 3. [provided by RefSeq, Feb 2009] (NCBI Entrez Gene Database, 5627)
Link: http://www.ncbi.nlm.nih.gov/gene/5627
